Cell type: Ciliated cells, Epithelium
Species: Homo sapiens
Database: singleCellBase
Papers: The FOXA1 transcriptional network coordinates key functions of primary Human airway epithelial cells
Tissue: Epithelium

Markers, PMID 32432922 (1):
- FOXJ1 (forkhead box J1)
